ZNF134 (zinc finger protein 134)
Homo sapiens, ChEA3 tissue library, hematopoietic

Content: genes co-expressed with the factor in samples of this tissue

Co-expressed genes (300):
LRIT1, RPS15AP36, RP11-338C15.2, RP11-132M7.2, PHF5AP1, AC007908.1, PNMA3, WHR1, RP11-85L21.5, RP11-1137G4.5, RPL7L1P8, HMSD, HSPA8P3, LL0XNC01-116E7.1, PFN1P3, C4orf50, HLA-DRB2, RP11-407A16.8, KATNBL1P3, RP11-302M6.4, RELL2, LRRC37A6P, FBXW10B, RP11-1006G14.5, CTD-2331H12.5,
OR52P1, SETP1, AF196972.10, RP11-551L14.7, LRRC37A15P, GS1-388B5.3, CATSPER4, COL11A2, RP11-294C11.8, H2AC10P, BCL7B, NOX1, CIB2, GOLGA7, RP11-274B21.5, RP13-685P2.7, BCL6B, HGFAC, RAB40AL, PATE1, RPSAP20, AC005336.4, ZNF670, SOD1P3, DNAAF10,
MTCYBP3, RP11-59K5.1, NPAP1P6, XPO4, TRIM60P19, PDZK1P1, RP11-777B9.1, DDX5, RP11-22C8.1, FYN, LLPHP2, ACOT1, CRAMP1, CCDC196, NDUFB11P1, ATP5PDP2, RP11-55K22.2, ZNF569, RHOT1P2, RP11-378J18.10, CTD-2666L21.2, GAR1, RP11-2P2.1, PANK4, RIF1,
SLC16A13, RCBTB1, HS3ST3B1, KIF18A, RP11-451H23.1, PROX2, RP11-49K24.5, CTD-2509G16.1, KRT8P46, FGD6, TRA2B, BNIP3P5, DYRK1A, RPL35AP15, RHOQP1, GS1-21A4.2, TRAPPC10, KLHL11, RTP1, RP11-402P6.12, RP11-751K21.1, PPP1R7, EID2, AHCYL2, PREP,
ZGLP1, NUS1, ZNRF2, ATXN7, ITPRID2, HNRNPH3, AC108868.3, SERTAD2, SLC12A6, BCLAF1, RHOT1, MTRNR2L12, TAS2R15P, CENPN, SRSF5, TOLLIP, HNRNPA1, USP9X, VCPKMT, PNN, HNRNPKP5, H3-3A, LY86, TPT1, UQCRFS1P3,
LGI3, MTRNR2L8, SMC5, PRKAB2, NPL, SLC25A15P5, RP11-62C3.8, REP15, NSFL1C, SCAF4, HNRNPR, ACOT2, MTRNR2L1, RAB7A, CNOT1, SPAG11A, ZBED6, SLC46A3, ANP32A, NACA, YBX1P1, RAD21, ZNF746, RP11-478B11.2, CDK6,
RP11-334L9.1, NUP43, UBBP2, BNIP3P38, LRIF1, RP11-713H12.2, JMY, SAXO6, TMPPE, PCM1, POM121C, RP11-603J24.9, RPS4X, AFF1, RNF113B, HNRNPDL, TPR, NDUFB4P3, MPPED1, NUFIP2, H4C3, RP11-15B17.2, ITGB1P1, ADH1A, ZXDB,
TMEM203, RPL7L1P4, GNA13, FCF1P8, CIB3, AL022345.7, TEX261, YBX1P2, SDE2, MED13, SP4, LMO2, PTAR1, RP11-797H7.1, FEM1C, FUBP1, RPSAP26, TAOK1, RP11-556O9.4, CTC-432M15.3, CDC37L1, POM121, UBE2SP2, HEBP2, RPS24P18,
ZNF219, MED6, TAF15, UHMK1, CANX, MTRNR2L6, AC007881.4, FHIP1B, HNRNPD, RAP1BP2, RP11-422P24.9, EIF3A, ABHD17B, RPL22, COX5BP7, SYAP1, RP11-146F11.4, SPAG11B, AC079395.1, RPS3AP3, UBBP5, METAP2, RP3-382I10.7, DDX17, RHOA,
PTTG1IP, FAM193B, PSMA6, RP11-270L13.1, REL, DUSP23, DDX3X, GPR180, ZBED8, MOAP1, PAXBP1, ACSS1, RPL6, ZNF229, RP11-364M6.1, PPP3R1, CCNI, STK32B, MAT2A, ZZZ3, HPX, PPTC7, HCN3, NXT2, AC108479.2,
BICRAL, SLC26A2, GS1-124K5.7, SF1, GAS2L2, U2SURP, DYNLL2, LNPEP, CD2AP, LSM14A, SFPQ, ELAPOR2, MSL2, MTND6P21, FBXL3, MTND4P23, DENND11, ERAP2, UTP20, PCGF3, ZMAT2, TFDP1, FABP5P2, SYNGAP1, LARP1P1,
SLK, CEP78, SMIM17, HNRNPA3, MBOAT2, MCCC1, UBE2A, RP11-274B21.1, RP11-488L18.4, BRPF3, HMGB1, AC104304.4, CDV3, KLF3, RARRES2P1, CSDE1, DMXL1, RPL35AP23, SLC9A2, RPS23, CH17-478G19.2, MTRNR2L10, MIB1, TCEA1P4, H4C5
